ZNF548 (zinc finger protein 548)
Homo sapiens, ChEA3, Enrichr query co-occurrence library

Content: the 300 genes that most often appear with the factor in gene lists submitted for enrichment analysis

Co-occurring genes (299):
EGR1, NCOA3, ZNF529, COLEC11, ZNF776, SMIM29, ZNF160, PDPK1, ZNF304, ZNF772, ZNF550, LRIG1, PIGU, ZNF615, ZNF551, ZNF83, HOOK2, ZNF264, KLHL24, PXDN, BHLHE40, POLR1G, ZNF136, JUN, ZNF606,
ZNF345, FEM1C, FOS, AURKB, ZNF419, ZFP14, ZNF226, KLF6, SERPINB8, ZNF134, PKN1, ZNF331, LCOR, ITM2C, MDM4, PRKCSH, ZNF91, ZNF260, EFNA2, ZNF585B, ZNF701, KLF4, ZNF566, ZNF587, CTDSP2,
PPP1R15A, MELTF, ZNF426, EPRS1, TNFAIP3, ZNF211, ZNF549, ZNF543, ATF3, ACACB, IRS2, ZNF234, ZNF302, ZNF493, BTG2, SOX4, DUSP12, OGT, SYNE1, ARID5B, CITED2, OSER1, MYC, ZNF45, TNS1,
IGF1R, ZNF773, ZNF805, ZNF320, HECA, ZNF416, ZNF274, CCNT2, ZSCAN18, TP53INP1, SGK3, CHD6, NLRP6, SGK1, BTG1, JMY, HOOK1, ZNF417, RORA, HBP1, SENP7, ZNF585A, MCM2, ATM, ZNF17,
ZNF570, KLF7, PRNP, BACH2, SRCAP, ZNF84, ZNF189, GADD45B, TXNIP, DDIT4, ZNF224, ZNF256, PTP4A3, FGFR1, MEF2C, ATOSA, FOXN3, VCAN, TRIB1, DDX17, ZNF480, ZNF875, JUNB, BRWD1, ZNF780B,
ZNF573, ABCA1, ARRDC4, GNPDA1, SREK1, ABCB1, TCF7L2, ZNF528, RGS2, POLR1B, MXD1, SOCS2, MON2, HNRNPU, CPA4, MCL1, ATAD2B, ZNF329, ZNF460, ZNF850, ZFP36L1, CBLB, PMAIP1, DUSP5, ZNF586,
ZNF222, ZNF117, ZBTB10, CHD9, CPEB4, LUC7L3, ZNF227, SCARB2, NR4A2, THBS1, SORT1, CCN1, TRAF3, KLF2, BCL6, ZNF627, ZBTB21, CREBRF, FOSB, ZFP30, XRN1, BCLAF1, ZBTB4, ARRDC3, NRIP1,
DPYSL3, ZNF420, CD44, ZNF266, ZNF254, ZNF829, ZNF350, DST, EPHA4, MRTFA, ZFP28, MAML2, AFF4, PIK3R1, NR1D2, ZNF766, ZNF527, KLF12, TSC1, ZMAT3, DHX8, EPC1, ZKSCAN8, ZBED5, ZNF532,
ZNF567, CXCR4, DDR2, ELF2, ZFP90, SMAD3, JMJD1C, RHOB, ZNF432, ZNF107, ZNF461, PHF21A, LPAR1, TGFBR3, CSRNP1, ZFP62, IL6ST, KLF10, PCMTD2, SLC12A6, ZC3H6, JAG1, TIPARP, PLEKHA5, GADD45A,
PLEKHA1, ZMYM5, TBC1D4, KLF9, ZNF562, ZNF530, ZNF614, ZNF808, CYBRD1, PAG1, PHC3, PNISR, KMT2E, PPM1K, USP3, SATB1, ZFP36L2, ZNF140, ZNF468, KDM3A, CREBZF, ZMAT1, DIP2A, NAMPT, ZNF268,
BCL2, PCMTD1, AUTS2, SLC2A3, PGM2L1, KCNH4, FOXO3, PHLDA1, BPTF, NFKBIA, ANKRD12, VEGFA, ZNF568, ZNF28, BMPR2, PDE4DIP, ID3, MRPS12, INSR, BIRC3, WSB1, FBXL20, IFRD1, DOCK9, APOL6,
MAFF, MXI1, ZNF700, ZBTB44, NR4A1, ADNP, ITPR1, CEBPG, HIVEP2, DYRK2, ZSWIM6, RNF213, ZNF14, ZNF571, ZNF506, JUND, FAM117B, TET2, RNPC3, AFF1, ZFP36, CCPG1, ZNF514, ZNF577
